GO term: leukocyte homeostasis
Species: Mus musculus
Database: Gene Ontology annotations
Description: The process of regulating the proliferation and elimination of cells of the immune system such that the total number of cells of a particular cell type within a whole or part of an organism is stable over time in the absence of an outside stimulus.
Identifier: GO:0001776
Synonyms: immune cell homeostasis; leucocyte homeostasis
Parent terms: is a immune system process; is a homeostasis of number of cells
Child terms with annotated genes: neutrophil homeostasis (23); lymphocyte homeostasis (79); mast cell homeostasis (1); monocyte homeostasis (4); dendritic cell homeostasis (3); macrophage homeostasis (1); eosinophil homeostasis (3); basophil homeostasis (1)
Aspect: biological process
Evidence codes: IGI genetic interaction; IMP mutant phenotype

Genes annotated directly (10):
- Bak1 (BCL2-antagonist/killer 1): acts upstream of or within, IGI with Bax (occurs in hemolymphoid system) PMID:11163212; IGI with Bcl2l11 (occurs in blood) PMID:15967824
- Bax (BCL2-associated X protein): acts upstream of or within, IGI with Bak1 (occurs in hemolymphoid system) PMID:11163212; IGI with Bcl2l11 (occurs in blood) PMID:15967824
- Bbip1 (BBSome interacting protein 1): acts upstream of or within, IMP PMID:27687499
- Bbs4 (Bardet-Biedl syndrome 4): acts upstream of or within, IMP PMID:27687499; IMP PMID:33426789
- Bcl2 (B cell leukemia/lymphoma 2): acts upstream of or within, IMP (occurs in thymus) PMID:9028316; IMP (occurs in lymph node) PMID:9028316
- Bcl2l11 (BCL2 like 11): acts upstream of or within, IGI with Bak1 (occurs in blood) PMID:15967824; IGI with Bax (occurs in blood) PMID:15967824; IMP (occurs in blood) PMID:15967824
- Cxcl5 (C-X-C motif chemokine ligand 5): acts upstream of or within, IMP PMID:20643340
- Flt3 (FMS-like tyrosine kinase 3): involved in, IMP PMID:18469816
- Men1 (multiple endocrine neoplasia 1): acts upstream of or within, IMP (occurs in blood) PMID:16415155
- Nkx2-3 (NK2 homeobox 3): acts upstream of or within, IMP (occurs in blood) PMID:10926756

Further genes annotated to more specific terms (101):
Stat5b Pacs1 Pik3cd Chst3 Il6 Mef2c Aim2 Foxn1 Gpr174 Tspan9 Lyn Ppp2r3c Ccr2 Sh2b2 Mertk Rps6 Slc39a3 Ikbkg Tgfb1 Tnfsf13b Ppp2r1a Gimap3 Mecom P2rx7 Sos1
Wdr37 Ahr Hif1a Traf3ip2 Jam3 Enpp1 Zc3h8 Fam3d Tnfrsf13b Ikbkb Axl Sos2 Ccnb2 Bap1 Slc40a1 Lgals2 Lat Hc Ccl2 Caml Tnfrsf13c Sit1 Rag1 Lilrb4a Pmaip1
Slc37a4 Slc46a2 Sh2b3 Gapt Ripk3 Gpr15lg Jak3 Ppp2ca Tnfaip3 Ifng Fadd Hmgb1 Cfh Fas Tnfsf13 Foxp3 Abl1 Gimap5 Siva1 Pkn1 Pirb Pde4b Bcl2a1a Dock10 Tcirg1
Mthfd1 Il2ra Coro1a Tnfrsf17 Rc3h1 Skil Xkr8 Itgam Stat5a Mir142hg Rc3h2 Casp3 Ppp3cb Dnaja3 Csf1r Cd101 Spns2 Spta1 Anxa1 Dock11 Btk Mpl Nckap1l Slc15a4 Akt1
Gpr183
